WAY-300140
Homo sapiens, Probes & Drugs

Targets (4):
- FTL (ferritin light chain): biochemical pActivity 4.45
- RAB9A (RAB9A, member RAS oncogene family): biochemical pActivity 5.55
- NPC1 (NPC intracellular cholesterol transporter 1): biochemical pActivity 5.55
- USP2 (ubiquitin specific peptidase 2): biochemical pActivity 5.5
